Compound: PD227793
Species: Homo sapiens
Database: Probes & Drugs

Targets (4):
- ALDH1A1 (aldehyde dehydrogenase 1 family member A1): biochemical pActivity 4.7
- HPGD (15-hydroxyprostaglandin dehydrogenase): biochemical pActivity 4.5
- LMNA (lamin A/C): biochemical pActivity 4.9
- RORC (RAR related orphan receptor C): biochemical pActivity 4.95
